Syndactyly type 1
Homo sapiens, Enrichr library Rare Diseases AutoRIF ARCHS4 Predictions

Set type: genes associated with a disease
Resource: https://amp.pharm.mssm.edu/geneshot/

Genes (200):
TLN2, TJP1, SKI, ITGB5, ZC3H7B, FN1, GPC1, COL6A1, MTSS2, PCOLCE, COL5A1, SCAF1, AFAP1, NEO1, PARVA, DKK3, LMO7, CRIM1, FBN1, KANK2, MAST2, ARHGAP35, CAVIN1, CYTH3, PRKACA,
NDST1, CNOT12, LRP1, ITGB1, UBR4, EVC, MXRA7, JCAD, DAB2IP, SYDE1, ANTXR1, COL5A2, ABL1, CDC42BPB, ATP2A2, NOTCH2, BCAR1, NACC2, ARHGEF11, NLGN2, SLC12A4, FSTL1, NFATC4, SNX33, ERF,
YAP1, POFUT2, LAMC1, ANKRD52, ARHGEF17, GBF1, GPR107, SLC41A1, PRRC2A, FKBP9, TRIO, PALLD, SPTAN1, KIRREL1, PIP5K1C, ADCY6, NID2, CALD1, MAP4, TOM1L2, MYOF, TMEM184B, TAOK2, ACTN1, HUWE1,
MFN2, ALPK2, PTK7, FAM168B, GTF3C1, CIC, LAMA2, DAG1, DDR2, APP, EPB41L2, MRC2, ADAMTS7, TIMP2, WDFY3, PLOD1, TPM2, INPPL1, NFE2L1, TANC1, RRBP1, FERMT2, SBF1, ADAMTS2, SELENON,
FAM168A, CALU, TEAD1, FRMD6, ZHX3, MPRIP, ZBTB47, AFF4, PTPRS, PLXNB2, LOXL2, PTPN21, ZCCHC24, COL6A2, EXOC6B, PRRC2B, CHPF, ARHGEF25, DST, PXDN, MFGE8, MXRA8, ATN1, MACF1, SCARF2,
GANAB, NFIX, NID1, CLMP, HTRA1, CTNNA1, LZTS2, EMILIN1, LTBP2, CDH11, COL12A1, NCOR2, MTCL2, EHD2, EFEMP2, BMPR2, SH3PXD2A, FKBP10, ADGRA2, UBFD1, PTPRK, MYO1C, ADD1, LAMB1, LOXL1,
LTBP1, SEC61A1, CCDC80, LAMB2, PLXNA1, VASN, KDM5C, GAS6, DOCK1, NOMO1, SH3BP4, COL16A1, CKAP4, DVL3, SERPINH1, HEG1, CLIC4, ATP2B4, SASH1, SH3PXD2B, EXT1, TSPAN9, COL1A1, MEGF8, CTIF,
VCL, DYNC1H1, HDLBP, PDGFRB, PHLDB1, NCKAP1, KIF1C, PLCG1, RAB11FIP5, TMTC1, LPAR1, PRRX1, KIF13A, TRAM2, SPARC, PALM2AKAP2, MYL9, ATRN, AMOTL1, NEK7, PTPRM, ZFYVE9, TMEM63B, CHST3, SPTBN1
